# negative regulation of ectoderm development

Organism: Bos taurus
Source: Gene Ontology annotations
Aspect: biological process
Evidence codes: IEA electronic annotation

Any process that stops, prevents or reduces the frequency, rate or extent of ectoderm development.

Genes annotated directly (1):
- TPT1 (tumor protein, translationally-controlled 1): involved in, IEA

Identifier: GO:2000384
Parent terms: is a negative regulation of developmental process; is a regulation of ectoderm development
Regulates: negatively regulates ectoderm development
